Disease: familial adenomatous polyposis 4
Species: Xenopus laevis
Database: Alliance of Genome Resources disease annotations
Description: A familial adenomatous polyposis characterized by the development of multiple colonic adenomas in adulthood, often with progression to colorectal cancer and that has material basis in compound heterozygous mutation in the MSH3 gene on chromosome 5q11.
Identifier: DOID:0080412
Synonyms: FAP4; MSH3-RELATED ATTENUATED FAMILIAL ADENOMATOUS POLYPOSIS
Parent terms: is a familial adenomatous polyposis; is a autosomal recessive disease
Evidence codes: IEA electronic annotation

Associated genes (1):
- msh3.L (mutS homolog 3 L homeolog): implicated via orthology, IEA based on MSH3 (Hsa)
